# MAPK11 (mitogen-activated protein kinase 11)

Organism: Homo sapiens
Source: KEA3, mentha library
Content: binding partners from mentha

Interacting proteins (36):
APP, ARHGAP12, ATF2, BAG3, CCDC8, CCND1, CPNE6, CUL7, DUSP2, DUSP9, HDAC1, HDAC3, HTRA2, KRT1, MAPK14, MAPKAPK2, MAPKAPK3, MAPT, MBP, MKNK1, MTREX, MYB, NOXA1, OBSL1, PKN1,
PML, POLR3D, PTPN7, PTPRR, SH2D1A, SOCS3, SP1, TAB1, TP53, VARS1, ZNHIT1
